alcohol-forming very long-chain fatty acyl-CoA reductase (NADP+) activity
Sus scrofa, Gene Ontology annotations

Catalysis of the reaction: a very long-chain fatty acyl-CoA + 2 NADPH + 2 H+ = a very long-chain primary fatty alcohol + 2 NADP+ + CoA.

Identifier: GO:0080019
Synonyms: fatty acyl CoA reductase (alcohol-forming) activity; fatty acyl-CoA reductase (alcohol-forming) activity
Parent terms: is a oxidoreductase activity, acting on the aldehyde or oxo group of donors, NAD or NADP as acceptor
Aspect: molecular function
Evidence codes: IBA biological aspect of ancestor; IEA electronic annotation

Genes annotated directly (2):
- FAR1 (fatty acyl-CoA reductase 1): enables, IEA; IBA
- FAR2 (fatty acyl-CoA reductase 2): enables, IEA; IBA
